Set: GOBP_HOST_MEDIATED_ACTIVATION_OF_VIRAL_TRANSCRIPTION
Species: Mus musculus
Database: MSigDB 2026.2.Mm, GO biological process
Description: host-mediated activation of viral transcription
Exact source: GO:0043923

Members (17):
- Lef1 (lymphoid enhancer binding factor 1)
- Tfap4 (transcription factor AP4)
- Chd1 (chromodomain helicase DNA binding protein 1)
- Ccnt1 (cyclin T1)
- Jun (Jun proto-oncogene, AP-1 transcription factor subunit)
- Snw1 (SNW domain containing 1)
- Ep300 (E1A binding protein p300)
- Taf11 (TATA-box binding protein associated factor 11)
- Sp1 (trans-acting transcription factor 1)
- Ctdp1 (CTD phosphatase subunit 1)
- Zfp639 (zinc finger protein 639)
- Smarca4 (SWI/SNF related, matrix associated, actin dependent regulator of chromatin, subfamily a, member 4)
- Smarcb1 (SWI/SNF related BAF chromatin remodeling complex subunit B1)
- Hpn (hepsin)
- Cdk9 (cyclin dependent kinase 9)
- Nucks1 (nuclear casein kinase and cyclin-dependent kinase substrate 1)
- Rrp1b (ribosomal RNA processing 1B)
